# regulation of translation at presynapse, modulating synaptic transmission

Organism: Homo sapiens
Source: Gene Ontology annotations
Aspect: biological process
Evidence codes: IBA biological aspect of ancestor

Any process that modulates synaptic transmission by regulating translation occurring at the presynapse.

Genes annotated directly (3):
- FXR1 (FMR1 autosomal homolog 1): involved in, IBA
- FXR2 (FMR1 autosomal homolog 2): involved in, IBA
- FMR1 (fragile X messenger ribonucleoprotein 1): involved in, IBA

Identifier: GO:0099577
Parent terms: is a presynaptic modulation of chemical synaptic transmission; is a regulation of translation at synapse, modulating synaptic transmission; is a regulation of translation at presynapse
